Organism: Homo sapiens
Source: Harmonizome dataset DisGeNET Gene-Disease Associations
Set type: disease
Association: gene-disease associations curated from genetic association studies
Measurement: genetic association by data aggregation from genome-wide association and other genetic association studies

Genes (43):
- A2ML1 (alpha-2-macroglobulin like 1)
- APC (APC regulator of Wnt signaling pathway)
- BAZ1B (bromodomain adjacent to zinc finger domain 1B)
- BRAF (B-Raf proto-oncogene, serine/threonine kinase)
- CLIP2 (CAP-Gly domain containing linker protein 2)
- DHCR7 (7-dehydrocholesterol reductase)
- DHODH (dihydroorotate dehydrogenase (quinone))
- ELN (elastin)
- EYA1 (EYA transcriptional coactivator and phosphatase 1)
- GPKOW (G-patch domain and KOW motifs)
- GTF2I (general transcription factor IIi)
- GTF2IRD1 (GTF2I repeat domain containing 1)
- HOXA13 (homeobox A13)
- HRAS (HRas proto-oncogene, GTPase)
- KAT6B (lysine acetyltransferase 6B)
- KDM6A (lysine demethylase 6A)
- KMT2D (lysine methyltransferase 2D)
- KRAS (KRas proto-oncogene, GTPase)
- LIMK1 (LIM domain kinase 1)
- LRP4 (LDL receptor related protein 4)
- LZTR1 (leucine zipper like post translational regulator 1)
- MRAS (muscle RAS oncogene homolog)
- NRAS (NRAS proto-oncogene, GTPase)
- PAX1 (paired box 1)
- PIGL (phosphatidylinositol glycan anchor biosynthesis class L)
- PTPN11 (protein tyrosine phosphatase non-receptor type 11)
- RAB3GAP1 (RAB3 GTPase activating protein catalytic subunit 1)
- RAB3GAP2 (RAB3 GTPase activating non-catalytic protein subunit 2)
- RAF1 (Raf-1 proto-oncogene, serine/threonine kinase)
- RAP1A (RAP1A, member of RAS oncogene family)
- RAP1B (RAP1B, member of RAS oncogene family)
- RASA2 (RAS p21 protein activator 2)
- RB1 (RB transcriptional corepressor 1)
- RFC2 (replication factor C subunit 2)
- RIT1 (Ras like without CAAX 1)
- RRAS (RAS related)
- SALL4 (spalt like transcription factor 4)
- SLC25A24 (solute carrier family 25 member 24)
- SLURP1 (secreted LY6/PLAUR domain containing 1)
- SMARCAD1 (SNF2 related chromatin remodeling ATPase with DExD box 1)
- SOS1 (SOS Ras/Rac guanine nucleotide exchange factor 1)
- SOS2 (SOS Ras/Rho guanine nucleotide exchange factor 2)
- TBL2 (transducin beta like 2)

Set: Abnormal Dermatoglyphic Pattern
Link: https://www.disgenet.org/browser/0/1/0/C0432333
